microRNA set: EPB41L4A-AS1
Species: Homo sapiens
Database: miEAA, NPInter mature

microRNAs (49):
hsa-miR-106a-3p, hsa-miR-106b-3p, hsa-miR-1197, hsa-miR-1306-3p, hsa-miR-130a-3p, hsa-miR-130b-3p, hsa-miR-136-3p, hsa-miR-141-3p, hsa-miR-181b-3p, hsa-miR-188-3p, hsa-miR-18a-3p, hsa-miR-18b-5p, hsa-miR-200a-5p, hsa-miR-20b-3p, hsa-miR-223-3p, hsa-miR-23a-3p, hsa-miR-23b-3p, hsa-miR-23c, hsa-miR-301a-3p, hsa-miR-301b-3p, hsa-miR-302a-3p, hsa-miR-302b-3p, hsa-miR-302d-3p, hsa-miR-302e, hsa-miR-338-3p,
hsa-miR-33a-3p, hsa-miR-33b-3p, hsa-miR-3666, hsa-miR-369-3p, hsa-miR-372-3p, hsa-miR-373-3p, hsa-miR-374a-3p, hsa-miR-425-5p, hsa-miR-4262, hsa-miR-4295, hsa-miR-4319, hsa-miR-454-3p, hsa-miR-489-3p, hsa-miR-519d-3p, hsa-miR-520a-5p, hsa-miR-520b-3p, hsa-miR-520c-3p, hsa-miR-520d-5p, hsa-miR-520e-3p, hsa-miR-526b-3p, hsa-miR-532-3p, hsa-miR-670-5p, hsa-miR-6866-3p, hsa-miR-93-3p
